Phenotype: Flattened metatarsal heads
Species: Homo sapiens
Database: Human Phenotype Ontology gene annotations
Description: Abnormally flat shape of the heads of the metatarsal bones.
Identifier: HP:0005194
Synonyms: Flattened head of long bone of foot
Parent terms: is a Abnormal metatarsal morphology

Genes with this phenotype in their diseases (2):
- IHH (Indian hedgehog signaling molecule): brachydactyly type A1 (OMIM:112500)
- PRG4 (proteoglycan 4): camptodactyly-arthropathy-coxa vara-pericarditis syndrome (OMIM:208250)
